# mmu-miR-674-3p

Organism: Mus musculus
Source: DIANA-TarBase v9

Targets supported by HITS-CLIP (131):
- Aco1 (aconitase 1)
- Adgrl2 (adhesion G protein-coupled receptor L2)
- Akap11 (A kinase anchor protein 11)
- Ankrd28 (ankyrin repeat domain 28)
- Arid1a (AT-rich interaction domain 1A)
- Arpc2 (actin related protein 2/3 complex, subunit 2)
- Atp6v1a (ATPase, H+ transporting, lysosomal V1 subunit A)
- Bcl9 (B cell CLL/lymphoma 9)
- C1galt1 (core 1 synthase, glycoprotein-N-acetylgalactosamine 3-beta-galactosyltransferase, 1)
- Capg (capping actin protein, gelsolin like)
- Casp2 (caspase 2)
- Cct5 (chaperonin containing TCP1 subunit 5)
- Cdip1 (cell death inducing Trp53 target 1)
- Cisd2 (CDGSH iron sulfur domain 2)
- Ckb (creatine kinase, brain)
- Clcn3 (chloride channel, voltage-sensitive 3)
- Cnot6 (CCR4-NOT transcription complex, subunit 6)
- Cpsf6 (cleavage and polyadenylation specific factor 6)
- Crybg3 (beta-gamma crystallin domain containing 3)
- Csnk1a1 (casein kinase 1, alpha 1)
- Ctnnal1 (catenin alpha like 1)
- Ctsb (cathepsin B)
- Cybb (cytochrome b-245, beta polypeptide)
- D5Ertd579e (DNA segment, Chr 5, ERATO Doi 579, expressed)
- Dagla (diacylglycerol lipase, alpha)
- Dbf4 (DBF4 zinc finger)
- Dhx9 (DExH-box helicase 9)
- Dmxl1 (Dmx-like 1)
- Dram2 (DNA-damage regulated autophagy modulator 2)
- Dync1h1 (dynein cytoplasmic 1 heavy chain 1)
- Ecpas (Ecm29 proteasome adaptor and scaffold)
- Eif3e (eukaryotic translation initiation factor 3, subunit E)
- Fbxo10 (F-box protein 10)
- Flnc (filamin C, gamma)
- Foxk1 (forkhead box K1)
- Gclc (glutamate-cysteine ligase, catalytic subunit)
- Gpam (glycerol-3-phosphate acyltransferase, mitochondrial)
- Hnrnpc (heterogeneous nuclear ribonucleoprotein C)
- Hspg2 (perlecan (heparan sulfate proteoglycan 2))
- Ibtk (inhibitor of Bruton agammaglobulinemia tyrosine kinase)
- Iqgap2 (IQ motif containing GTPase activating protein 2)
- Itga6 (integrin alpha 6)
- Itpripl2 (inositol 1,4,5-triphosphate receptor interacting protein-like 2)
- Kansl1 (KAT8 regulatory NSL complex subunit 1)
- Katnbl1 (katanin p80 subunit B like 1)
- Kbtbd2 (kelch repeat and BTB (POZ) domain containing 2)
- Kidins220 (kinase D-interacting substrate 220)
- Klhl24 (kelch-like 24)
- Kmt2c (lysine (K)-specific methyltransferase 2C)
- Kmt2d (lysine (K)-specific methyltransferase 2D)
- Kpna4 (karyopherin subunit alpha 4)
- Larp4 (La ribonucleoprotein 4)
- Lmod2 (leiomodin 2 (cardiac))
- Maged1 (MAGE family member D1)
- Maz (MYC-associated zinc finger protein (purine-binding transcription factor))
- Mbnl1 (muscleblind like splicing regulator 1)
- Mbnl2 (muscleblind like splicing factor 2)
- Mcm6 (minichromosome maintenance complex component 6)
- Med1 (mediator complex subunit 1)
- Met (met proto-oncogene, receptor tyrosine kinase)
- Mfhas1 (malignant fibrous histiocytoma amplified sequence 1)
- Mga (MAX gene associated)
- Mnt (max binding protein)
- Mybbp1a (MYB binding protein (P160) 1a)
- Mybpc3 (myosin binding protein C, cardiac)
- Myo18a (myosin XVIIIA)
- Naa35 (N(alpha)-acetyltransferase 35, NatC auxiliary subunit)
- Ndufa3 (NADH:ubiquinone oxidoreductase subunit A3)
- Ndufaf6 (NADH:ubiquinone oxidoreductase complex assembly factor 6)
- Nktr (natural killer tumor recognition sequence)
- Nom1 (nucleolar protein with MIF4G domain 1)
- Nup214 (nucleoporin 214)
- Nup98 (nucleoporin 98)
- Oas2 (2'-5' oligoadenylate synthetase 2)
- Orc3 (origin recognition complex, subunit 3)
- Pabpc1 (poly(A) binding protein, cytoplasmic 1)
- Pam (peptidylglycine alpha-amidating monooxygenase)
- Pcyt1a (phosphate cytidylyltransferase 1, choline, alpha isoform)
- Pik3ip1 (phosphoinositide-3-kinase interacting protein 1)
- Pkp2 (plakophilin 2)
- Plec (plectin)
- Prkacb (protein kinase, cAMP dependent, catalytic, beta)
- Prpf8 (pre-mRNA processing factor 8)
- Prrc2c (proline-rich coiled-coil 2C)
- Psmf1 (proteasome (prosome, macropain) inhibitor subunit 1)
- Qki (quaking, KH domain containing RNA binding)
- Rad23b (RAD23 homolog B, nucleotide excision repair protein)
- Rbbp6 (retinoblastoma binding protein 6, ubiquitin ligase)
- Rfc1 (replication factor C (activator 1) 1)
- Rnf144b (ring finger protein 144B)
- Samd8 (sterile alpha motif domain containing 8)
- Saraf (store-operated calcium entry-associated regulatory factor)
- Sash1 (SAM and SH3 domain containing 1)
- Scyl2 (SCY1-like 2 (S. cerevisiae))
- Sdc3 (syndecan 3)
- Skil (SKI-like proto-oncogene)
- Slc23a2 (solute carrier family 23 (nucleobase transporters), member 2)
- Slc39a1 (solute carrier family 39 (zinc transporter), member 1)
- Slc4a7 (solute carrier family 4, sodium bicarbonate cotransporter, member 7)
- Slc9a6 (solute carrier family 9 (sodium/hydrogen exchanger), member 6)
- Smim8 (small integral membrane protein 8)
- Srek1 (splicing regulatory glutamine/lysine-rich protein 1)
- Sri (sorcin)
- Srpk1 (serine/arginine-rich protein specific kinase 1)
- Ssh2 (slingshot protein phosphatase 2)
- St8sia4 (ST8 alpha-N-acetyl-neuraminide alpha-2,8-sialyltransferase 4)
- Stat2 (signal transducer and activator of transcription 2)
- Synpo2l (synaptopodin 2-like)
- Tcf20 (transcription factor 20)
- Tgfbr1 (transforming growth factor, beta receptor I)
- Tkt (transketolase)
- Tmbim6 (transmembrane BAX inhibitor motif containing 6)
- Tmem65 (transmembrane protein 65)
- Tnpo1 (transportin 1)
- Tnpo3 (transportin 3)
- Tnrc6c (trinucleotide repeat containing 6c)
- Ttn (titin)
- Ube2j1 (ubiquitin-conjugating enzyme E2J 1)
- Ubr5 (ubiquitin protein ligase E3 component n-recognin 5)
- Upf1 (UPF1 RNA helicase and ATPase)
- Usf3 (upstream transcription factor family member 3)
- Vps13b (vacuolar protein sorting 13B)
- Vwa8 (von Willebrand factor A domain containing 8)
- Wdr81 (WD repeat domain 81)
- Wnk1 (WNK lysine deficient protein kinase 1)
- Zbtb5 (zinc finger and BTB domain containing 5)
- Zeb2 (zinc finger E-box binding homeobox 2)
- Zfp36l1 (zinc finger protein 36, C3H type-like 1)
- Zfp36l2 (zinc finger protein 36, C3H type-like 2)
- Zfp81 (zinc finger protein 81)
- Zzef1 (zinc finger, ZZ-type with EF hand domain 1)

Targets supported by qCLASH (4):
Tmem38b, Rnf19b, Sez6l, Ddx21
